# recruitment of 3'-end processing factors to RNA polymerase II holoenzyme complex (GO:0034402)

Organism: Homo sapiens
Source: miEAA, GO Annotations indirect mature

microRNAs (143):
- hsa-miR-5586-3p
- hsa-miR-4659a-3p
- hsa-miR-6884-5p
- hsa-miR-6512-3p
- hsa-miR-301a-3p
- hsa-miR-6776-5p
- hsa-miR-197-3p
- hsa-miR-4722-5p
- hsa-miR-155-5p
- hsa-miR-3672
- hsa-miR-4501
- hsa-miR-873-3p
- hsa-miR-548e-5p
- hsa-miR-5197-5p
- hsa-miR-122-5p
- hsa-miR-1304-3p
- hsa-miR-1827
- hsa-miR-6812-3p
- hsa-miR-548bb-3p
- hsa-miR-106a-3p
- hsa-miR-4422
- hsa-let-7c-5p
- hsa-miR-4500
- hsa-miR-4633-5p
- hsa-miR-1324
- hsa-miR-8055
- hsa-miR-548h-3p
- hsa-miR-485-5p
- hsa-let-7b-5p
- hsa-miR-4478
- hsa-miR-634
- hsa-miR-542-3p
- hsa-miR-548ap-3p
- hsa-miR-3666
- hsa-miR-129-5p
- hsa-miR-4768-3p
- hsa-miR-3135b
- hsa-miR-3122
- hsa-miR-759
- hsa-miR-6808-5p
- hsa-miR-487a-5p
- hsa-miR-100-5p
- hsa-miR-301b-3p
- hsa-miR-6893-5p
- hsa-miR-4701-3p
- hsa-miR-24-3p
- hsa-miR-8057
- hsa-miR-607
- hsa-miR-766-3p
- hsa-miR-6715b-3p
- hsa-miR-6875-3p
- hsa-miR-6742-3p
- hsa-miR-186-5p
- hsa-miR-548aa
- hsa-let-7a-5p
- hsa-miR-4649-3p
- hsa-miR-4458
- hsa-miR-6720-5p
- hsa-miR-371b-5p
- hsa-let-7f-5p
- hsa-miR-548d-3p
- hsa-miR-196a-5p
- hsa-miR-4733-5p
- hsa-miR-373-5p
- hsa-miR-217-5p
- hsa-miR-6846-3p
- hsa-miR-5196-5p
- hsa-miR-548z
- hsa-miR-1229-3p
- hsa-miR-7153-5p
- hsa-miR-194-3p
- hsa-let-7e-5p
- hsa-miR-6849-3p
- hsa-miR-3929
- hsa-miR-4709-5p
- hsa-miR-98-5p
- hsa-miR-505-3p
- hsa-miR-1262
- hsa-miR-4747-5p
- hsa-miR-665
- hsa-miR-3613-3p
- hsa-miR-4302
- hsa-miR-744-3p
- hsa-miR-7160-5p
- hsa-miR-4668-5p
- hsa-miR-454-3p
- hsa-miR-6513-5p
- hsa-miR-3116
- hsa-miR-7973
- hsa-miR-371a-5p
- hsa-miR-3652
- hsa-miR-6736-5p
- hsa-miR-1226-3p
- hsa-miR-3133
- hsa-miR-4284
- hsa-miR-202-3p
- hsa-miR-4635
- hsa-miR-130a-3p
- hsa-miR-146b-5p
- hsa-miR-4797-5p
- hsa-let-7g-5p
- hsa-miR-4694-5p
- hsa-miR-372-5p
- hsa-miR-504-3p
- hsa-miR-4524a-3p
- hsa-miR-548ac
- hsa-miR-146a-5p
- hsa-miR-4295
- hsa-miR-6797-3p
- hsa-miR-203a-5p
- hsa-miR-124-5p
- hsa-miR-6808-3p
- hsa-miR-487b-5p
- hsa-miR-940
- hsa-miR-196b-5p
- hsa-miR-4772-3p
- hsa-miR-4659b-3p
- hsa-miR-6771-5p
- hsa-miR-5688
- hsa-miR-130b-3p
- hsa-miR-6076
- hsa-miR-532-5p
- hsa-miR-6859-3p
- hsa-miR-6890-3p
- hsa-miR-887-5p
- hsa-miR-6501-5p
- hsa-miR-4430
- hsa-miR-616-5p
- hsa-miR-661
- hsa-let-7d-5p
- hsa-miR-6864-3p
- hsa-miR-421
- hsa-miR-450a-1-3p
- hsa-miR-23b-3p
- hsa-miR-3622b-5p
- hsa-let-7i-5p
- hsa-miR-495-3p
- hsa-miR-5692a
- hsa-miR-6807-3p
- hsa-miR-3913-5p
- hsa-miR-4423-5p
- hsa-miR-6746-5p
- hsa-miR-548t-3p
